# ZNF275

Organism: Homo sapiens
Source: miEAA, NPInter mature

microRNAs (33):
hsa-miR-1272 hsa-miR-1283 hsa-miR-1293 hsa-miR-1323 hsa-miR-138-2-3p hsa-miR-187-3p hsa-miR-206 hsa-miR-302f hsa-miR-31-5p hsa-miR-3120-3p hsa-miR-3179 hsa-miR-3201 hsa-miR-33b-3p hsa-miR-340-3p hsa-miR-34a-3p hsa-miR-34c-3p hsa-miR-4458 hsa-miR-449a hsa-miR-449b-3p hsa-miR-4500 hsa-miR-518e-3p hsa-miR-526b-3p hsa-miR-542-3p hsa-miR-548a-3p hsa-miR-548e-3p
hsa-miR-548f-3p hsa-miR-548g-3p hsa-miR-548o-3p hsa-miR-616-3p hsa-miR-624-3p hsa-miR-638 hsa-miR-7-2-3p hsa-miR-98-5p
